Disease: intrahepatic cholangiocarcinoma
Species: Mus musculus
Database: Alliance of Genome Resources disease annotations
Description: A cholangiocarcinoma that arises from the intrahepatic bile duct epithelium in any site of the intrahepatic biliary tree.
Identifier: DOID:4928
Synonyms: intrahepatic bile duct carcinoma; peripheral cholangiocarcinoma
Parent terms: is a cholangiocarcinoma
Child terms with annotated genes: Klatskin's tumor (5)
Evidence codes: IEA electronic annotation; TAS traceable author statement

Associated genes (26):
- Arid1a (AT-rich interaction domain 1A): marker via orthology, IEA based on ARID1A (Hsa)
- Bap1 (Brca1 associated protein 1): marker via orthology, IEA based on BAP1 (Hsa)
- Becn1 (beclin 1, autophagy related): marker via orthology, IEA based on BECN1 (Hsa)
- Braf (B-Raf proto-oncogene, serine/threonine kinase): implicated via orthology, IEA based on BRAF (Hsa), Braf (Rno)
- Fas (Fas cell surface death receptor): marker via orthology, IEA based on FAS (Hsa)
- Fasl (Fas ligand): marker via orthology, IEA based on FASLG (Hsa)
- Foxp3 (forkhead box P3): implicated via orthology, IEA based on Foxp3 (Rno)
- Fut1 (fucosyltransferase 1): marker via orthology, IEA based on FUT1 (Hsa)
- Fut2 (fucosyltransferase 2): marker via orthology, IEA based on FUT2 (Hsa)
- Fut2b (fucosyltransferase 2B): marker via orthology, IEA based on FUT2 (Hsa)
- Hsp90aa1 (heat shock protein 90, alpha (cytosolic), class A member 1): marker via orthology, IEA based on HSP90AA1 (Hsa)
- Hsp90ab1 (heat shock protein 90 alpha (cytosolic), class B member 1): marker via orthology, IEA based on HSP90AB1 (Hsa)
- Idh1 (isocitrate dehydrogenase 1 (NADP+), soluble): implicated via orthology, IEA based on IDH1 (Hsa)
- Idh2 (isocitrate dehydrogenase 2 (NADP+), mitochondrial): implicated via orthology, IEA based on IDH2 (Hsa)
- Kras (Kras proto-oncogene, GTPase): implicated, TAS (Kras<tm4Tyj>) PMID:22266220 | implicated via orthology, IEA based on KRAS (Hsa)
- Lcn2 (lipocalin 2): implicated via orthology, IEA based on Lcn2 (Rno) | marker via orthology, IEA based on LCN2 (Hsa)
- Lrp1b (low density lipoprotein-related protein 1B): implicated via orthology, IEA based on LRP1B (Hsa)
- Mir152 (microRNA 152): marker via orthology, IEA based on MIR152 (Hsa)
- Mir200b (microRNA 200b): marker via orthology, IEA based on MIR200B (Hsa)
- Mir221 (microRNA 221): marker via orthology, IEA based on MIR221 (Hsa)
- Pbrm1 (polybromo 1): marker via orthology, IEA based on PBRM1 (Hsa)
- Pten (phosphatase and tensin homolog): marker via orthology, IEA based on PTEN (Hsa)
- Rnf43 (ring finger protein 43): marker via orthology, IEA based on RNF43 (Hsa)
- Runx1 (runt related transcription factor 1): marker via orthology, IEA based on RUNX1 (Hsa)
- Smad4 (SMAD family member 4): marker via orthology, IEA based on SMAD4 (Hsa)
- Tep1 (telomerase associated protein 1): marker via orthology, IEA based on TEP1 (Hsa)

Further genes annotated to more specific terms (3):
- Kmt2c (lysine (K)-specific methyltransferase 2C)
- Prex2 (phosphatidylinositol-3,4,5-trisphosphate-dependent Rac exchange factor 2)
- Gata6 (GATA binding protein 6)
